CDC25A
Homo sapiens, Harmonizome dataset DEPOD Substrates of Phosphatases

cell division cycle 25A. CDC25A is a member of the CDC25 family of phosphatases. CDC25A is required for progression from G1 to the S phase of the cell cycle. It activates the cyclin-dependent kinase CDC2 by removing two phosphate groups. CDC25A is specifically degraded in response to DNA damage, which prevents cells with chromosomal abnormalities from progressing through cell division. CDC25A is an oncogene, although its exact role in oncogenesis has not been demonstrated. Two transcript variants encoding different isoforms have been found for this gene. [provided by RefSeq, Jul 2008] (NCBI Entrez Gene Database, 993)

Link: http://www.koehn.embl.de/depod/showp.php?gene=CDC25A
Set type: phosphatase
Association: substrate-phosphatase associations from curation of literature and protein informatics databases
Measurement: association by data aggregation

Genes (8):
RAF1, MAPK1, CDK4, CDK2, MAPK3, CDK1, EGFR, CUX1
